positive regulation of signal transduction
Homo sapiens, miEAA, miRPathDB GO Biological process mature

microRNAs (81):
hsa-let-7c-3p, hsa-miR-1-3p, hsa-miR-1181, hsa-miR-124-3p, hsa-miR-125a-5p, hsa-miR-125b-5p, hsa-miR-126-3p, hsa-miR-1277-3p, hsa-miR-128-3p, hsa-miR-130a-3p, hsa-miR-132-3p, hsa-miR-133b, hsa-miR-135a-5p, hsa-miR-138-5p, hsa-miR-139-5p, hsa-miR-140-5p, hsa-miR-141-3p, hsa-miR-143-3p, hsa-miR-144-3p, hsa-miR-145-5p, hsa-miR-146a-5p, hsa-miR-146b-5p, hsa-miR-148a-3p, hsa-miR-152-3p, hsa-miR-155-5p,
hsa-miR-15a-5p, hsa-miR-15b-5p, hsa-miR-181a-5p, hsa-miR-181b-5p, hsa-miR-182-5p, hsa-miR-185-5p, hsa-miR-195-5p, hsa-miR-199a-3p, hsa-miR-199a-5p, hsa-miR-19a-3p, hsa-miR-19b-3p, hsa-miR-200a-3p, hsa-miR-200b-3p, hsa-miR-200c-3p, hsa-miR-203a-3p, hsa-miR-205-5p, hsa-miR-206, hsa-miR-21-5p, hsa-miR-214-3p, hsa-miR-218-5p, hsa-miR-22-3p, hsa-miR-221-3p, hsa-miR-223-3p, hsa-miR-27a-3p, hsa-miR-29a-3p,
hsa-miR-29b-3p, hsa-miR-29c-3p, hsa-miR-30a-3p, hsa-miR-320c, hsa-miR-329-3p, hsa-miR-34a-5p, hsa-miR-34c-5p, hsa-miR-378a-3p, hsa-miR-424-5p, hsa-miR-429, hsa-miR-4495, hsa-miR-451a, hsa-miR-452-5p, hsa-miR-4678, hsa-miR-4693-5p, hsa-miR-488-5p, hsa-miR-497-5p, hsa-miR-5003-5p, hsa-miR-503-3p, hsa-miR-503-5p, hsa-miR-574-3p, hsa-miR-583, hsa-miR-624-3p, hsa-miR-625-3p, hsa-miR-708-5p,
hsa-miR-744-5p, hsa-miR-8485, hsa-miR-892b, hsa-miR-9-3p, hsa-miR-9-5p, hsa-miR-96-5p
